# Rhizomelic chondrodysplasia punctata type 1

Organism: Homo sapiens
Source: Enrichr library Rare Diseases GeneRIF Gene Lists
Set type: genes associated with a disease
Resource: https://www.ncbi.nlm.nih.gov/gene/about-generif

Genes (10):
- AGPS (alkylglycerone phosphate synthase)
- COL11A1 (collagen type XI alpha 1 chain)
- CUL4A (cullin 4A)
- DDB1 (damage specific DNA binding protein 1)
- FAR1 (fatty acyl-CoA reductase 1)
- GNPAT (glyceronephosphate O-acyltransferase)
- PEX1 (peroxisomal biogenesis factor 1)
- PEX5 (peroxisomal biogenesis factor 5)
- PEX7 (peroxisomal biogenesis factor 7)
- RBX1 (ring-box 1)
